Organism: Aspergillus nidulans FGSC A4
Source: Gene Ontology annotations
Aspect: biological process
Evidence codes: IBA biological aspect of ancestor; IEA electronic annotation

Genes annotated directly (2):
- ANIA_00469 (protein Pho87): involved in, IBA
- ANIA_01612: involved in, IBA

Genes annotated directly: involved in, IEA (4):
- ANIA_03781 (uncharacterized protein)
- ANIA_08956 (uncharacterized protein)
- ANIA_10343
- ANIA_11011

Further genes annotated to more specific terms (5):
ANIA_10782, ANIA_00870, ANIA_06254, ANIA_04733, ANIA_02977

GO term: phosphate ion transport
The directed movement of phosphate ions into, out of or within a cell, or between cells, by means of some agent such as a transporter or pore.
Identifier: GO:0006817
Parent terms: is a inorganic anion transport
Child terms with annotated genes: phosphate ion transmembrane transport (9)
